# cellular response to hormone stimulus

Organism: Sus scrofa
Source: Gene Ontology annotations
Aspect: biological process
Evidence codes: IBA biological aspect of ancestor; IEA electronic annotation

Any process that results in a change in state or activity of a cell (in terms of movement, secretion, enzyme production, gene expression, etc.) as a result of a hormone stimulus.

Genes annotated directly: involved in, IBA (24):
AVPR1A AVPR1B AVPR2 CCKAR CCKBR GNRHR GNRHR2 GPR150 GPR19 GPR22 HCRTR1 HCRTR2 NCOA1 NCOA2 NCOA3 NPFFR1 NPFFR2 NPY1R OXTR PROKR1 PROKR2 QRFPR RAMP2 RAMP3

Genes annotated directly: involved in, IEA (10):
ADRA2A, CACNA1H, CRHR1, GHSR, INPP5K, LHCGR, PPARG, SLIT2, SLIT3, SOCS2

Further genes annotated to more specific terms (231):
A0A8W4FK06, A1BG, ABHD2, ACE, ADCY6, ADIPOQ, ADIPOR1, ADTRP, AGRP, AGT, AGTR1, AGTR2, AGTRAP, AKAP8, AKT2, AKT3, ANKRD13C, ANXA1, APC, AQP1, AR, ARID5A, ASIP, ATP1A1, ATP1A2,
BCAR3, BCAS3, BGLAP, BRD8, C1orf116, C2CD5, CALCOCO1, CAMK2A, CAPN10, CASP9, CAV2, CCL19, CDK12, CPEB2, CRHBP, CTSH, CTSL, CTSS, CYP11A1, CYP11B1, DAXX, DENND4C, DNAI1, DPEP1, EDN1,
EDNRA, ENPP1, ESR1, ESR2, ESRRA, ESRRB, ESRRG, F1RTW1, FER, FOXC2, FOXO1, FOXO4, FSHR, GCG, GCGR, GH1, GHR, GLP1R, GLP2R, GNAQ, GNAS, GOT1, GPER1, GPLD1, GPR173,
GRB10, GRB14, GSK3A, HDAC9, IL23R, INHBB, INS, INSIG1, INSIG2, INSR, INSRR, IRS1, IRS2, IRS3, IRS4, JAK1, JAK2, JAK3, KAT2B, KDM3A, KDM4C, KLF9, LATS1, LATS2, LEP,
LEPR, LGR6, LOC100620339, LOC102165761, LOC102166523, LPIN2, LPIN3, MAPK3, MAPKAP1, MAS1, MED1, MEF2C, MIR493, MKKS, MTCL2, MTOR, NEDD4, NEUROD1, NFKB1, NKX3-1, NOTCH1, NR1D1, NR1D2, NR1H3, NR2E3,
NR3C1, NR3C2, NR4A1, NR4A2, NR5A1, NR5A2, NSMF, OCSTAMP, OR51E2, OTOP1, PADI2, PAQR7, PAQR8, PARP1, PCK1, PCSK9, PDE3A, PDK2, PDK4, PDPK1, PELP1, PGR, PHB1, PIK3R1, PIK3R2,
PIK3R3, PIM1, PKLR, PKM, PLA2G1B, PLA2G2A, POU4F2, PPARA, PPARD, PPARGC1B, PRKAA2, PRKAR1A, PRKCI, PRKCZ, PRKDC, PRL, PRLR, PTF1A, PTGDR, PTGER2, PTGER4, RAF1, RARA, RARB, RARG,
RARRES2, RB1, RELA, RHOA, RPS6KB1, RWDD1, RXFP1, RXFP2, RXRA, RXRB, RXRG, SAFB, SCGB2A2, SERPINB9, SFR1, SFRP1, SLC25A33, SLC27A1, SLC27A4, SLC2A4, SNW1, SOCS7, SOS2, SOST, SRC,
SST, SSTR1, SSTR2, SSTR3, SSTR5, STAT3, STAT5A, STAT5B, STXBP4, SYAP1, TBC1D4, TFAP4, THRA, THRB, TMF1, TRARG1, TRH, TRIM24, TRIP4, TSHR, TYK2, UBE3A, UBR5, UGCG, URI1,
VDR, VPS54, WT1, YWHAH, ZDHHC7, ZMIZ1

Identifier: GO:0032870
Parent terms: is a response to hormone; is a cellular response to chemical stimulus; is a cellular response to endogenous stimulus
Child terms with annotated genes: hormone-mediated signaling pathway (90); cellular response to leptin stimulus (6); cellular response to gonadotropin stimulus (7); cellular response to parathyroid hormone stimulus (2); cellular response to peptide hormone stimulus (119); cellular response to prostaglandin stimulus (8); cellular response to steroid hormone stimulus (61); cellular response to estrogen stimulus (13); cellular response to thyroid hormone stimulus (5)
